Organism: Homo sapiens
Source: MSigDB 2026.2.Hs, GO molecular function

Members (14):
- TCEANC2 (transcription elongation factor A N-terminal and central domain containing 2)
- TCEA1 (transcription elongation factor A1)
- TCERG1 (transcription elongation regulator 1)
- TCEANC (transcription elongation factor A N-terminal and central domain containing)
- POLR2M (RNA polymerase II subunit M)
- EAF2 (ELL associated factor 2)
- TCEA2 (transcription elongation factor A2)
- AFF1 (ALF transcription elongation factor 1)
- TEFM (transcription elongation factor, mitochondrial)
- TCEA3 (transcription elongation factor A3)
- WDR43 (WD repeat domain 43)
- EAF1 (ELL associated factor 1)
- VHL (von Hippel-Lindau tumor suppressor)
- CDK9 (cyclin dependent kinase 9)

Gene set: GOMF_TRANSCRIPTION_ELONGATION_FACTOR_ACTIVITY
transcription elongation factor activity
Exact source: GO:0003711
